Set: glycerophospholipid biosynthetic process
Species: Homo sapiens
Database: Harmonizome dataset GO Biological Process Annotations 2025
Description: The chemical reactions and pathways resulting in the formation of glycerophospholipids, any derivative of glycerophosphate that contains at least one O-acyl, O-alkyl, or O-alkenyl group attached to the glycerol residue. (Gene Ontology, GO_0046474)
Link: http://amigo.geneontology.org/amigo/term/GO:0046474
Set type: biological process
Association: gene-biological process associations from curated gene annotations
Measurement: association by literature curation

Genes (111):
ABHD3, ABHD4, ABHD5, ABHD8, ACP6, AGPAT1, AGPAT2, AGPAT3, AGPAT4, AGPAT5, ALOX15, APOA1, APOA2, BMX, CDIPT, CDS2, CEPT1, CHEK2, CHKA, CHKB, CHPT1, CLN3, DGKA, DGKB, DGKD,
DGKE, DGKG, DGKH, DGKI, DGKK, DGKQ, DGKZ, ETNK1, ETNK2, FAR1, FIG4, GNPAT, GPAM, GPAT2, GPAT3, GPAT4, HDHD5, IMPA1, INPP4A, INPP4B, INPP5D, INPP5E, INPP5F, INPP5J, INPP5K,
INPPL1, LCAT, LCLAT1, LIPH, LIPI, LPCAT1, LPCAT2, LPCAT3, LPCAT4, MBOAT7, MFSD2A, MTM1, MTMR1, MTMR14, MTMR2, MTMR3, MTMR4, MTMR6, MTMR7, OCRL, PCYT1A, PCYT1B, PCYT2, PEMT, PI4K2A,
PI4K2B, PI4KA, PI4KB, PIK3C2A, PIKFYVE, PIP5K1A, PIP5K1B, PIP5K1C, PISD, PITPNM1, PITPNM2, PITPNM3, PLA2G4A, PLA2G4C, PLCG2, PLD2, PLSCR1, PNPLA3, PRKCSH, PTDSS1, PTDSS2, PTEN, SACM1L, SELENOI, SH2D3C,
SLC44A1, SLC44A2, SLC44A3, SLC44A4, SLC44A5, SYNJ1, SYNJ2, TAMM41, TPGS1, TPTE2, VAC14
